# hsa-miR-4712-5p

Organism: Homo sapiens
Source: Harmonizome dataset TargetScan Predicted Conserved microRNA Targets
Set type: microRNA
Association: target gene-microRNA associations predicted using conserved miRNA seed sequences
Measurement: association by computational motif search

Genes (166):
SLC12A6, MYO6, AKIRIN2, ZCCHC2, STK38L, ARHGAP12, GRIA2, TMEM178A, TLNRD1, AFF3, STC1, MAPKAP1, CPEB3, BTG1, IPMK, QTMAN, GGA3, SORT1, GMFB, MAP3K1, RYBP, PBX1, MARK1, PURA, CNR1,
RNF122, BLTP3A, WWTR1, MAGI3, PLXDC2, CPEB2, SMARCC1, RANBP9, RCAN2, PSD3, IKZF4, PLEKHA5, GORASP1, NETO1, OSGIN2, COL24A1, TBC1D12, NMT2, SGTB, MYH10, PLAGL1, NMNAT2, ZFAND3, MARCKS, TEAD1,
RARA, TGFB2, AGFG1, KLHDC10, GSDMA, GATAD2B, GTF3C2, TNFRSF19, FAM76A, FIGN, SCARB1, UBR7, SRGAP1, CABLES1, ZNF521, ELF2, STX16, ZFPM2, YWHAE, UBXN4, HSPA5, CSRNP3, SMCHD1, TXLNG, CCN1,
NFIA, IKZF2, SMG1, GNPNAT1, CIRBP, EML4, LRP6, CCDC88A, CACYBP, FAM120C, SAMD12, NFIB, BCR, HELZ, DLX3, GLS, HS2ST1, MBD2, TET2, GCLM, ADD3, SIX3, RBM47, HYCC2, TMEM94,
CHSY3, DHX15, ADAMTS5, A2ML1, RNF166, MAPRE3, KLHL3, ASXL1, CNOT6L, PPP3CA, MAP2K4, IPPK, MAML3, PTPRF, CDV3, OSBPL9, MOB3B, LRP5L, VAPA, TP53INP1, PCLO, YWHAG, RBM3, PPP2R3A, HIC2,
ZHX2, ELAVL2, ANK3, MTF1, ATXN7L3, GLIS3, ARHGAP5, CLTC, MAP3K2, BBC3, SPTBN1, ZNF704, CCND2, BRWD3, TPPP, ZC3H12C, NAP1L1, ADGRD1, HNRNPU, ZEB2, GZF1, PODXL, CCNT2, EFNB2, TFRC,
FUT4, ZNF148, ENAH, CELF2, ITPRIPL2, SCAMP1, VPS53, SLC23A2, E2F3, TRPS1, TANC2, EIF5A2, BCL11B, INO80D, SP1, KCNN3

Link: http://www.targetscan.org/cgi-bin/targetscan/vert_70/targetscan.cgi?mirg=hsa-miR-4712-5p
